# negative regulation of mitochondrial translation

Organism: Homo sapiens
Source: Gene Ontology annotations
Aspect: biological process
Evidence codes: IDA direct assay

Any process that stops, prevents, or reduces the frequency, rate or extent of the chemical reactions and pathways resulting in the formation of proteins by the translation of mRNA in a mitochondrion.

Genes annotated directly (1):
- MALSU1 (mitochondrial assembly of ribosomal large subunit 1): involved in, IDA PMID:22829778

Identifier: GO:0070130
Synonyms: negative regulation of mitochondrial protein anabolism; negative regulation of mitochondrial protein biosynthesis; negative regulation of mitochondrial protein formation; negative regulation of mitochondrial protein synthesis
Parent terms: is a negative regulation of translation; is a regulation of mitochondrial translation
Regulates: negatively regulates mitochondrial translation
